GO term: phosphatidylethanolamine binding
Species: Canis lupus familiaris
Database: Gene Ontology annotations
Description: Binding to a phosphatidylethanolamine, a class of glycerophospholipids in which a phosphatidyl group is esterified to the hydroxyl group of ethanolamine.
Identifier: GO:0008429
Parent terms: is a phospholipid binding
Aspect: molecular function
Evidence codes: IBA biological aspect of ancestor; IEA electronic annotation

Genes annotated directly (1):
- A0A8I3N7J8: enables, IBA

Genes annotated directly: enables, IBA; IEA (5):
- GABARAP (GABA type A receptor-associated protein)
- ESYT3 (extended synaptotagmin 3)
- ESYT2 (extended synaptotagmin 2)
- ESYT1 (extended synaptotagmin 1)
- MAP1LC3C (microtubule associated protein 1 light chain 3 gamma)
